# Gene in stop K OV BC

Organism: Homo sapiens
Source: Enrichr library Enrichr Users Contributed Lists 2020
Set type: gene lists contributed by users
Resource: https://maayanlab.cloud/Enrichr

Genes (856):
ISLR2, SULF1, PRRX1, TGFB1, NEFM, LRCH2, ITGA11, DACT1, LAYN, SORCS2, KIF26B, SPHK1, CHSY3, LGALS1, ELK3, SRPX2, TM6SF2, LUM, PTGIR, SFRP4, TGM2, ZMAT3, TRAM2, CPNE8, CDKN1A,
C1QTNF6, MEIS3, ELFN1, IBSP, C1QTNF7, TDO2, MEG3, SMOC2, PCDHGA5, DCLK1, COPZ2, P3H3, SLC2A14, GJA1, FHOD3, ST6GAL2, HEYL, MCEMP1, GXYLT2, RFLNA, RANBP3L, CD99, ENTPD1, CILP2, ADAMTS4,
LPAR4, SYPL2, CBLN2, BEAN1, OSBPL6, CDH11, ADAMTS10, GDF6, SERPINF1, PMP22, TIMP3, PBX3, GCKR, FIBIN, PRR9, CLEC1B, KCNJ6, IGFBP4, PDE1A, KHDRBS2, TPSB2, DSE, CDH13, NLGN4Y, VGLL3,
LRRC32, SFRP2, CORIN, DKK2, POSTN, ARSJ, HHIPL1, PRDM6, ALDH1L2, ADAMTSL2, TPM1, KCNMB4, TIMP2, MAN1A1, MDFIC, PCDHGA9, CHST15, PLVAP, GPX8, RFLNB, DOK6, CLDN14, TSHZ3, CYS1, CCL26,
SMCO2, ADAMTSL1, ITGA5, RTL3, PPP1R18, FGF16, PODN, TMEM47, ELL2, MIR199A2, MMP23B, NCAM2, PEAK1, ELN, FAM131B, TCF4, ISM1, SALL4, SIGLEC6, HRH2, KCNJ15, SHOX2, PTPRD, HSPB8, CCDC80,
STOM, GIPC3, FAT4, NPTX2, BICC1, RASA3, CDKN2B, ADAM12, OXT, ZNF469, NEFL, UNC5C, SVEP1, FERMT2, MITF, PCDHGB6, GPR176, GATA2, SYDE1, DCHS1, TCHH, RECK, FGF10, NT5E, PITX2,
TAGLN, CCL11, ADAMTSL3, NTNG2, GREM1, SLC24A3, CRYGN, MICAL2, TRPC6, CCIN, FNDC4, COMP, SEMA3D, SRPX, RASSF8, ARHGAP24, HTRA3, PLK2, MYH2, CPE, ENPEP, GLIPR1, FMO1, ROBO1, SAMD4A,
NDNF, LOX, MYH1, SLC47A1, LXN, TBX5, APLNR, CEMIP, LRRC4C, PCOLCE, ZFPM2, EDNRA, PNMA2, MMP11, ANGPT1, PDE10A, HEPH, JPH2, TMEM130, DPP4, PLPPR5, PRPH2, FBXL7, CD248, SULF2,
ID3, UNC5B, DLC1, EDA2R, PRKG1, CACNA1C, MEIS3P2, SHISA2, NNMT, SERPINB7, SLIT2, FRMD6, PCDH18, PTCHD4, SULT1B1, NKD2, BDKRB2, NDN, F2R, ARSI, PMEPA1, LOXL1, GABRB2, COL6A3, PAPPA,
JAM3, RCN3, SLC38A11, PDLIM3, RGS4, GPR88, SLC24A2, SEMA5A, KANK4, L1TD1, PRICKLE1, KDELR3, RUNX1, PLXNC1, MMP3, APCDD1, EPHA3, KLK4, PIEZO2, MARCKS, IGFL3, GFPT2, DCN, GJC1, SNED1,
VSTM4, BMP1, BCHE, TMEM204, LATS2, ETS1, NAV1, DOCK11, SLC12A8, GPR68, HSD17B6, CYTH3, TWIST1, LRP1, NR2F1, HOXA13, P4HA3, PLS3, GJA5, LIX1, ARSB, OLFML1, FZD8, PLXDC2, NEGR1,
TLL1, GLIS3, AMIGO2, IGF2, BAHCC1, PLPP7, PHLDB1, ERMN, DDR2, OR51E1, SLC2A3, COL12A1, ELMOD1, F13A1, SLITRK4, ADCYAP1, PDGFRB, TEX29, FOXC2, RXFP3, ASPN, SLC1A7, HHIP, DYSF, SLC47A2,
TNFAIP6, SERPINB10, PTH1R, HAND2, DEPDC7, ITGA1, GRID1, CALD1, VAT1L, MAP1A, CDH6, CNRIP1, CHRNA7, IGFBP3, NAV3, PCDH17, TNC, TNR, FKBP7, RGS16, COL6A1, NRK, ATP8A2, VIM, PKD2,
NOX4, SPARC, SLIT3, HOXA1, TM4SF19, FLNA, SLC36A1, SATB2, AVPR1A, BARX1, ACKR3, CDX1, PCSK1, RORB, BMP4, CILP, KCNA1, MFAP2, ITGBL1, MYH4, BCL6B, CNTNAP1, DRP2, IGFL2, LRRC17,
PCDHGC3, HEG1, HGF, COL24A1, ADRA2A, ECM2, SPSB1, SDC2, HS3ST2, AJAP1, MCHR1, PID1, PAX1, TGFBI, KIAA1549L, CYP26A1, SYNE1, PTHLH, FN1, NID2, NLRP12, KCNQ5, MFAP5, MAFB, NEXN,
BEND6, COL6A6, TICAM2, DAB2, ACTA2, FBN1, PALLD, HRH1, CD93, LZTS1, MRO, SPON2, ADCY2, ADAMTS16, OLFML3, AK5, GABRB3, CHRFAM7A, ALPK2, EHD2, MYADM, HMCN1, SPON1, HOXA11, DKK3,
GLIS1, CD177, LIN7A, TUBB6, COL4A2, TRIL, PCBP3, HOPX, NOG, FGF1, CALCRL, EBF2, RASGRF2, PCDHGA11, IL33R, PCDHGA3, IGFBP7, CYP1B1, GRIP2, TRPA1, TSPAN11, STARD8, ITGB5, MYH8, HECW2,
MIR22HG, FENDRR, GALNT5, RCAN2, FEZ1, GJB2, CBFA2T3, KERA, FGF5, CACNA1G, LAMA4, FOXF1, HOXA9, DSEL, TGFB3, PRND, CYP26B1, CLMP, TMEM255B, SLN, CFH, HOXA11-AS, GPR4, SLC38A4, PDPN,
PLXDC1, WNT7A, TNFSF4, DGKI, ATP10D, SDC1, CXCR1, FLRT2, SGIP1, HOXC8, MRGPRF, MDGA1, MXRA8, ANTXR2, EFEMP2, COL1A2, HS3ST3B1, HOXA3, FST, RCVRN, RUSC2, PTPRG, EDIL3, GUCY1A2, EIF5A2,
PTGER2, IGF2-AS, HTR1B, SUSD5, LMCD1, FRMD7, RIMBP2, SHISA6, RNF128, ARHGAP28, SEMA3C, MMP10, OR51E2, OSR2, GUCA1A, HAS2, NETO1, CNTN1, ADAMTS14, CTSK, PABPC5, HBEGF, DAB1, KCNS2, GAS1,
GGT5, STMN2, ACKR4, LOXL2, PCDHB15, PLA2G5, PRICKLE2, RARRES2, SMIM3, COL3A1, DSG4, SHROOM4, INSRR, SCARF2, ECM1, ABCB4, DDIT4L, SNAI1, BDKRB1, FOXP2, KLHL4, GREM2, FNDC1, MMP13, ADGRA2,
ADAMTS7, ISL1, TMEM119, RAB31, PTGIS, CNTN4, ITGB3, PLXND1, ROR2, SEMA7A, DPT, IGDCC4, TENM3, LTBP1, GALNT10, COL5A1, GLT8D2, MARVELD1, TCEAL7, MMP14, OLFML2B, NAP1L3, PTPN13, NUDT10, TMEM215,
TPSAB1, TBX15, MN1, KCND2, PHLDB2, CERCAM, NLGN4X, DIO2, ILDR2, CTHRC1, PPIC, ADAM19, MAB21L2, COL16A1, ACVRL1, PLAUR, NTM, PDGFB, AHNAK2, MAF, ZEB1, PCSK5, DACT3, SPOCK1, LPAR1,
MYLK, HECW1, GP5, CNN2, MSRB3, SUGCT, LBH, PRSS35, HAPLN1, CCL13, CPXM2, CPZ, FAP, FGF7, PAPSS2, TPM2, PPEF1, NUAK1, RANBP2, APELA, ADAMTS12, RUNX2, FAT3, FOXF2, COL5A2,
SNAI2, DPYSL3, ZFHX4, CCL8, KLF17, ADGRB3, NKD1, KIFC3, ZNF365, KCNE4, SCG2, OLFML2A, C1R, SLC6A1, GLIS2, TENM4, LIMA1, SYNDIG1, CD109, CDKN2A, NID1, TMEM200B, FAT1, BNC2, COL6A2,
PCDHGB4, PRDM8, BTBD19, RUNX1T1, SCT, FMO3, ANGPTL2, GULP1, KCNG2, DIO3, MS4A2, SIPA1L2, FGF18, FGF14, CHRNA3, EPYC, SEMA3A, HTR2B, NBL1, NEDD4, PXDN, MRC2, PDZRN4, PLAU, MYH13,
CREB3L1, DNM1, MYL9, AMPH, BASP1, LGI2, COL8A2, TNFSF11, BGN, PPFIA2, ELFN2, TXNDC2, VEGFC, WNT2, PHLDA1, FMN2, FBLN2, HLX, PLOD2, MAGEL2, ARHGAP31, HOXA10, FZD1, LTBP2, MMP8,
TRIM61, TRPC3, ARPP21, ENC1, PTGER3, CD33, NKX3-2, ENTPD3, TLE4, CSMD2, TRPC1, AXL, AFAP1, ATP6V0D2, NALCN, EMILIN1, CYP7B1, NPAS4, NPTX1, FKBP14, ATP10A, ALDH1A3, THBD, ZPLD1, PLPP4,
CACNA2D1, OTOA, KIAA1755, CHST11, GUCA1ANB-GUCA1A, ITGA8, ADRA1D, SPRY4, ADAM23, FILIP1L, IGFL4, CXCL12, CDK15, MEDAG, CAMK2A, GAS7, MMP16, CPN2, MYMK, ADRA1B, EPHB2, ADAMTS2, PCDHGA2, ARHGAP42, CRISPLD2,
CDR1, PTPRN, PDZRN3, AEBP1, TBX18, F2RL2, XYLT1, ISLR, PRR16, PRKD1, NRP2, TGFB1I1, ACAN, MEGF10, PLN, SLC35D3, LRRC15, TRPC4, SH3RF3, ABCC9, SGCD, EMP1, GRP, OPCML, COL8A1,
DCLK3, NTRK1, CHRNA1, PDGFC, UBE2QL1, C1QTNF2, INHBA, COL1A1, C1QTNF3, SSC5D, COL4A1, COL15A1, MYL3, CD207, SH3PXD2A, MEIS3P1, RIN2, PLPPR4, ADAMTSL5, THY1, LSAMP, CAVIN1, MATN3, CHN1, NTNG1,
GRIA3, GEM, FBLN1, CXCL14, TMEM158, MMP2, HTRA1, COLEC12, PCDHGA12, AGTR1, GADD45B, PCDHGB7, SEC23A, C1QTNF1, SPP1, TNN, WNT5A, MICOS10-NBL1, PODNL1, AKT3, SH3PXD2B, LAMP5, FLT1, SLC38A5, PCDH7,
JCAD, GDNF, GRIK2, GPR85, CCBE1, COL5A3, BCAT1, LAMB1, PCDH12, HIC1, HTR1F, TSPAN18, FAM180A, NUDT11, ENPP1, CBLN4, COL11A1, ZCCHC24, VCAN, COL10A1, FSTL1, ENOX1, HAS1, SPOCD1, THBS2,
PDGFRL, FSTL3, P3H1, RAI14, FLNC, GPC6, GNG2, OMD, THBS1, TWIST2, NRP1, RFX8, SERPINE1, ETV1, EPDR1, MSC, SLITRK2, TMEM200A, CMTM3, CPA3, MOXD1, PPFIBP1, ZEB2, MMP19, GAP43,
EPGN, PDGFRA, CSDC2, SLITRK3, ANTXR1, TREM1
